Organism: Homo sapiens
Source: Harmonizome dataset DisGeNET Gene-Disease Associations
Set type: disease
Association: gene-disease associations curated from genetic association studies
Measurement: genetic association by data aggregation from genome-wide association and other genetic association studies

Genes (16):
IRF6 HSH2D STRIP1 ALX3 CRYGD INPP5K ALX4 CHD7 IRX5 CRP ALX1 SIX2 EFNB1 SH2D3A TWIST1 SIX1

Gene list: Frontonasal Dysplasia
Link: https://www.disgenet.org/browser/0/1/0/C1876203
